regulation of nitric oxide metabolic process (GO:0080164)
Drosophila melanogaster, FlyEnrichr library GO Biological Process GeneRIF

Set type: genes linked to the term through PubMed papers that mention both

Genes (11):
- Cbs (Cystathionine beta-synthase)
- EcR (Ecdysone receptor)
- Eip75B (Ecdysone-induced protein 75B)
- exex (extra-extra)
- fd59A (forkhead domain 59A)
- Fdh (Formaldehyde dehydrogenase)
- Ilp8 (Insulin-like peptide 8)
- Lgr3 (Leucine-rich repeat-containing G protein-coupled receptor 3)
- Nos (Nitric oxide synthase)
- sra (sarah)
- usp (ultraspiracle)
